Relations of Homo sapiens GPR132 in curated interaction databases, through Pathway Commons

GPR132 interacts with MAX (BIND) [PMID 12808131]; MYC (BIND) [PMID 12808131]; TAF1 (BIND) [PMID 12808131].